# G1 S DNA Damage Checkpoints

Organism: Rattus norvegicus
Source: Reactome, Enrichment Map gene sets
Note: members projected from human orthologs

Genes (59):
- Adrm1 (ADRM1 26S proteasome ubiquitin receptor)
- Atm (ATM serine/threonine kinase)
- Btrc (beta-transducin repeat containing E3 ubiquitin protein ligase)
- Ccna1 (cyclin A1)
- Ccna2 (cyclin A2)
- Ccne1 (cyclin E1)
- Ccne2 (cyclin E2)
- Cdc25a (cell division cycle 25A)
- Cdk2 (cyclin dependent kinase 2)
- Cdkn1a (cyclin-dependent kinase inhibitor 1A)
- Cdkn1b (cyclin-dependent kinase inhibitor 1B)
- Cdkn1c (cyclin-dependent kinase inhibitor 1C)
- Chek1 (checkpoint kinase 1)
- Chek2 (checkpoint kinase 2)
- Cop1 (COP1, E3 ubiquitin ligase)
- Cul1 (cullin 1)
- Fbxw11 (F-box and WD repeat domain containing 11)
- Mdm2 (MDM2 proto-oncogene)
- Mdm4 (MDM4 regulator of p53)
- Phf20 (PHD finger protein 20)
- Psma1 (proteasome 20S subunit alpha 1)
- Psma2 (proteasome 20S subunit alpha 2)
- Psma3 (proteasome 20S subunit alpha 3)
- Psma4 (proteasome 20S subunit alpha 4)
- Psma5 (proteasome 20S subunit alpha 5)
- Psma6 (proteasome 20S subunit alpha 6)
- Psma7 (proteasome 20S subunit alpha 7)
- Psmb1 (proteasome 20S subunit beta 1)
- Psmb2 (proteasome 20S subunit beta 2)
- Psmb3 (proteasome 20S subunit beta 3)
- Psmb4 (proteasome 20S subunit beta 4)
- Psmb5 (proteasome 20S subunit beta 5)
- Psmb6 (proteasome 20S subunit beta 6)
- Psmb6l1 (proteasome 20S subunit beta 6 like 1)
- Psmb7 (proteasome 20S subunit beta 7)
- Psmc1 (proteasome 26S subunit, ATPase 1)
- Psmc2 (proteasome 26S subunit, ATPase 2)
- Psmc3 (proteasome 26S subunit, ATPase 3)
- Psmc4 (proteasome 26S subunit, ATPase 4)
- Psmc5 (proteasome 26S subunit, ATPase 5)
- Psmc6 (proteasome 26S subunit, ATPase 6)
- Psmd1 (proteasome 26S subunit, non-ATPase 1)
- Psmd11 (proteasome 26S subunit, non-ATPase 11)
- Psmd12 (proteasome 26S subunit, non-ATPase 12)
- Psmd13 (proteasome 26S subunit, non-ATPase 13)
- Psmd14 (proteasome 26S subunit, non-ATPase 14)
- Psmd2 (proteasome 26S subunit ubiquitin receptor, non-ATPase 2)
- Psmd3 (proteasome 26S subunit, non-ATPase 3)
- Psmd6 (proteasome 26S subunit, non-ATPase 6)
- Psmd7 (proteasome 26S subunit, non-ATPase 7)
- Psmd8 (proteasome 26S subunit, non-ATPase 8)
- Rbx1 (ring-box 1)
- Rps27a (ribosomal protein S27a)
- Skp1 (S-phase kinase-associated protein 1)
- Tp53 (tumor protein p53)
- Ubb (ubiquitin B)
- Ubbl1 (ubiquitin B like 1)
- Ubc (ubiquitin C)
- Zfp385a (zinc finger protein 385A)

Identifier: 10183735
